protein localization to cilium (GO:0061512)
Caenorhabditis elegans, WormEnrichr library GO Biological Process GeneRIF Predicted zscore

Set type: genes predicted for the term from their co-expression with genes already linked to it

Genes (200):
abch-1, aexr-1, agr-1, aptf-1, arl-3, arrd-15, ast-1, B0198.3, B0205.4, bbs-1, bbs-2, bbs-4, bbs-8, bbs-9, bro-1, bug-1, bus-12, bus-17, bus-18, C03A3.1, C06C3.4, C06E7.88, C26B9.3, C27A2.8, C29A12.6,
C29H12.6, C33A12.4, C35A5.11, C44H9.7, C50B8.4, C56G2.4, calf-1, ceh-22, ceh-31, ces-1, che-11, che-12, che-13, che-2, che-3, cka-2, clhm-1, cmk-1, cpna-5, cutl-10, cutl-13, cutl-24, cutl-26, cutl-3, cutl-9,
daf-10, daf-19, dbd-6, del-2, dhhc-11, dma-1, dyf-1, dyf-13, dyf-18, dyf-6, dylt-2, E04F6.10, egl-38, ehn-3, exc-7, eyg-1, F07A5.4, F11E6.9, F13E9.11, F21H7.3, F26E4.3, F28E10.1, F31E3.12, F32D1.3, F33H2.8,
F43G6.8, F52B10.3, F53C3.5, F53G12.4, F54E2.2, F54F11.1, F55G1.1, F59B2.9, fax-1, fbxa-137, fmil-1, gcy-8, glr-8, gogo-1, gpr-158, gtnt-14, H10D18.1, hda-11, hhat-1, hlh-13, hlh-32, hlh-6, hot-6, ift-139, ift-20,
ift-74, ifta-2, inpp-1, jbts-14, jkk-1, jnk-1, K01C8.2, K02E10.4, K02E10.6, K04F10.2, K07C11.10, lad-2, lgc-20, lgc-27, lgc-28, lgc-4, lim-4, lim-7, lin-11, lntl-1, lpr-1, lpr-6, M03F4.6, madd-4, mapk-15,
mks-3, mksr-1, mksr-2, nhr-183, nhr-56, nlr-1, nmgp-1, nphp-1, nspg-5, nssp-25, oac-51, osm-12, osm-5, osm-6, plx-2, ptp-1, ptp-3, R01H2.8, R07E5.17, R11F4.2, ric-19, rig-5, scpl-3, sfrp-1, sgca-1,
sgn-1, sol-1, sre-23, srlf-27, stn-2, swip-10, syd-1, syd-9, syg-1, tbc-7, tctn-1, tmem-218, tmem-231, twf-2, ugt-56, ugt-59, unc-115, unc-14, unc-2, unc-24, unc-3, unc-30, unc-42, unc-53, unc-86,
ven-1, W03G11.4, xbx-1, xbx-4, Y102A11A.9, Y105E8A.34, Y116A8C.3, Y23H5B.8, Y40A1A.3, Y41D4B.6, Y47G6A.32, Y71F9B.9, Y73F8A.5, Y9C2UA.1, ZC168.2, ZC449.2, zchc-1A, zig-8, ZK1225.1, ZK287.1, ZK792.7, ZK813.5, ZK813.6, zmp-5, znf-474
